Life stage: 95 min post first-cleavage Ce
Species: Caenorhabditis elegans
Database: WormBase development annotations
Description: The time period encompassing the 95th minute post first cleavage at 20 Centigrade with respect to Sulston's lineage tree.
Identifier: WBls:0000206
Parent terms: is a occurrent; is a C. elegans life stage occurring during blastula embryo; part of blastula embryo Ce

Genes expressed at this stage (2):
- egl-27 (Egg-laying defective protein 27;GATA-type domain-containing protein): WBPaper00040986
- ref-1 (Regulator of fusion ref-1): WBPaper00040986
